# Derlin-1 retrotranslocation complex

Organism: Xenopus tropicalis
Source: Gene Ontology annotations
Aspect: cellular component
Evidence codes: IBA biological aspect of ancestor

A protein complex that functions in the retrotranslocation step of ERAD (ER-associated protein degradation), and includes at its core Derlin-1 oligomers forming a retrotranslocation channel.

Genes annotated directly (2):
- rnf139 (ring finger protein 139): part of, IBA
- selenos (selenoprotein S): part of, IBA

Identifier: GO:0036513
Synonyms: Derlin-1 complex; Derlin-1 protein dislocation complex; Derlin-1 retro-translocation complex; Derlin-1 retrotranslocon; ERAD protein dislocation complex
Parent terms: is a membrane protein complex; is a endoplasmic reticulum protein-containing complex; part of endoplasmic reticulum membrane
